Organism: Homo sapiens
Source: Enrichr library DepMap CRISPR GeneDependency CellLines 2023
Set type: genes whose CRISPR knockout reduces the fitness of a cancer cell line
Resource: https://depmap.org/

Genes (458):
AARS2, AASDHPPT, ACACA, ADAT2, ADAT3, ADK, ADSS2, AGAP9, AHCYL1, AIP, ALG10, AMY2A, ANKRD40, ANKRD52, ANKRD65, ANTXRL, APEX2, APRT, AQP12B, AQP7, ARF6, ARHGAP11A, ARHGEF5, ARHGEF7, ARID2,
ARPC2, ASPM, ASS1, ATIC, ATP5MC1, ATP5ME, ATP5PF, ATP5PO, ATXN10, BAP1, BBLN, BCAR1, BCAR3, BCAT1, BCS1L, BLM, BMPR1A, BOLA3, BRAT1, C11orf68, C17orf58, C18ORF21, C1D, C3orf38, C9orf78,
CA5A, CACNB3, CACYBP, CAD, CADM4, CARM1, CBLL1, CCDC137, CCDC159, CCNT1, CD2BP2, CDS2, CEP131, CEP152, CEP85, CEPT1, CHCHD3, CHTF18, CHTF8, CIT, CLCC1, CLEC18B, CNN2, CNOT2, CNOT9,
CNTNAP3, COASY, COP1, COX5B, COXFA4, CPAMD8, CPNE7, CRK, CRYGD, CTAGE9, CTC1, CTDNEP1, CTNNB1, CXXC1, CYB561, CYB5B, CYB5R4, CYP2A13, CYP4F11, CYP4F12, DCPS, DDX39A, DEPDC1, DET1, DHODH,
DHX35, DICER1, DNAI7, DNAJB1, DNAJB6, DNAJC13, DNLZ, DOCK5, DOCK6, DPH1, DPH2, DPH6, DPY30, DRAP1, DSCC1, DUSP4, DUXA, EAF1, EFR3A, EHMT2, EIF5AL1, EIF5B, ELMO2, EMC1, EME1,
ENDOG, ERCC4, ERCC6L, EXOC8, FADD, FAM120A, FAM185A, FAM50A, FASN, FASTKD5, FERMT2, FH, FLII, FOSL1, FOXC2, FOXK1, FOXM1, FOXO3, FOXO3B, FPGS, FRAT2, FURIN, GART, GCN1, GCSH,
GET1, GET4, GLRX5, GLUL, GMNN, GNB1, GNG5, GNPNAT1, GOLGA6B, GOLGA8M, GOLGA8N, GOLGA8R, GPAT2, GPI, GPIHBP1, H3-3B, H3-4, H4C1, HAPLN2, HEMK2, HIKESHI, HLA-C, HNRNPA0, HNRNPA1, HNRNPA1L2,
HNRNPF, HSD17B10, HSF1, HSP90AA1, HSPA13, IDH3A, IFITM2, IFNA21, ILK, IMMT, IMPDH2, INTS14, INTS15, IPPK, IRAG2, ISCA1, ISYNA1, ITGAV, ITGB5, JAZF1, JMJD6, KATNB1, KDM8, KEAP1, KGD4,
KIF14, KIF18B, KIF2C, KLF10, KLF5, KMT5B, KRAS, KRT31, KRT33A, KRTAP10-1, KRTAP10-9, KRTAP5-1, KRTAP5-3, LCE1B, LEMD2, LGALS9, LGALS9B, LIMD2, LMNTD1, LRRC37A2, LRRC37B, LSM12, LSM14A, MAEA, MAPKAP1,
MAPRE1, MDH2, MED19, MED7, METTL1, METTL15, MIMS1, MIOS, MIX23, MRE11, MRM2, MRPL12, MRPL23, MRPS15, MRPS35, MTCH2, MTHFD1, MTHFD2, MTR, MTRF1L, MTX2, MUC20, MUS81, MYBL2, NAA40,
NACA2, NAMPT, NCKAP1, NCOA4, NCOA5, NDE1, NDUFA2, NDUFA5, NDUFA8, NDUFB4, NDUFB5, NDUFS1, NDUFS2, NDUFV1, NFYA, NME2, NR2C2AP, NSUN4, NUDT16L1, NUP35, NUTM2A, NXT1, OR10H2, OR10H5, OR13D1,
OR1D5, OR1E2, OR4A5, OR4C46, OR4D9, OR4N2, OR7C2, ORC3, OST4, OXSM, PC, PCDHA7, PCDHB7, PDCD5, PDCD6, PDCL3, PDPR, PDXK, PFAS, PFDN4, PGM3, PGM5, PHF12, PI4KB, PIGC,
PIGH, PIK3CA, PITRM1, PKN3, PLEKHM1, PLG, PNKP, POLR1G, POM121, POT1, PPA2, PPARGC1B, PPCDC, PPCS, PRAMEF18, PRDX2, PRKAR1A, PRKRIP1, PRUNE1, PSG8, PTDSS1, PTK2, PTPN1, PTTG1, QRSL1,
RAB10, RAB6A, RAC3, RAD51B, RAF1, RARS2, RCE1, RFK, RHOA, RHOF, RICTOR, RMI2, RNASEH2A, RNF31, RPIA, RPL41, RPRD1B, RRAGA, RRAGC, RSRC2, RTRAF, RTTN, SCRT1, SDHA, SDHAF2,
SDHB, SEPTIN2, SERF2, SETD2, SFR1, SHMT2, SIGLEC11, SINHCAF, SLC1A5, SLC20A1, SLC25A32, SLC25A38, SLC25A5, SLC3A2, SLC4A7, SLC7A5, SLIRP, SLX4, SMIM3, SMPD4, SNX27, SOWAHC, SOX9, SP1, SPATA31A7,
SPNS1, SREK1, SRM, SSBP3, STK40, STN1, SUZ12, SYNCRIP, TADA1, TAF5L, TAGLN2, TBL1XR1, TCF7L2, TDG, TEAD1, TEDC1, TEN1, THAP5, TIMM8A, TIPARP, TKT, TLN1, TMEM242, TMEM276, TMEM80,
TMX2, TOR2A, TPK1, TPPP, TPRKB, TRAF2, TRMT6, TRMT61A, TSC22D2, TTC7A, TUBB4B, TUBD1, TUBE1, TWNK, UBA5, UBA6, UBE2H, UBE2V1, UBIAD1, UCN, UFC1, UFL1, UFM1, UMPS, UQCRB,
UQCRQ, USP1, UTP14A, UXS1, VCL, VDAC2, VEZT, VPS16, VPS45, VPS52, VPS53, VPS54, VTI1B, WARS2, WDR26, WDR4, WDR59, WDR73, WWTR1, XRCC2, YME1L1, ZBTB39, ZC3H10, ZC3H4, ZDHHC11,
ZEB1, ZFAND5, ZMYND8, ZNF284, ZNF285, ZNF468, ZNF658, ZNF91

Gene set: NOZ
